Organism: Homo sapiens
Source: DisGeNET, all sources
Class: Disease or Syndrome

Score 0.3 or more (4):
- TRPV4 (transient receptor potential cation channel subfamily V member 4)
- SMN1 (survival of motor neuron 1, telomeric)
- SMN2 (survival of motor neuron 2, centromeric)
- PLEKHG5 (pleckstrin homology and RhoGEF domain containing G5)

Score 0.1 to 0.3 (2):
IGHMBP2, TDRKH

Score below 0.1, mostly text-mined (10):
DYNC1H1 GARS1 VRK1 CMTX3 MAPK3 TBCE AIFM1 MAD2L1BP KIF1B FBXO38

Disease: Distal Spinal Muscular Atrophy
UMLS: C0393541
